microRNA set: SRM
Species: Homo sapiens
Database: miEAA, miRTarBase mature

microRNAs (34):
hsa-miR-196a-3p, hsa-miR-1236-5p, hsa-miR-744-5p, hsa-miR-3714, hsa-miR-320a-3p, hsa-miR-6734-5p, hsa-miR-423-5p, hsa-miR-7152-3p, hsa-miR-3615, hsa-miR-4710, hsa-miR-490-3p, hsa-miR-5088-3p, hsa-miR-7-5p, hsa-miR-1914-3p, hsa-miR-6511a-5p, hsa-miR-4768-5p, hsa-miR-7855-5p, hsa-miR-6738-5p, hsa-miR-1910-3p, hsa-miR-652-3p, hsa-miR-6743-5p, hsa-miR-4287, hsa-miR-4685-3p, hsa-miR-6873-3p, hsa-miR-605-3p,
hsa-miR-6865-3p, hsa-miR-4688, hsa-miR-455-3p, hsa-miR-3184-5p, hsa-miR-6833-3p, hsa-miR-5194, hsa-miR-6740-5p, hsa-miR-4765, hsa-miR-942-5p
